Disease: autosomal recessive nonsyndromic deafness 103
Species: Xenopus tropicalis
Database: Alliance of Genome Resources disease annotations
Description: An autosomal recessive nonsyndromic deafness that has material basis in mutation in the CLIC5 gene on chromosome 6p21.
Identifier: DOID:0110464
Synonyms: autosomal recessive deafness 103; AUTOSOMAL RECESSIVE NONSYNDROMIC HEARING LOSS 103; DEAFNESS, AUTOSOMAL RECESSIVE 103; DFNB103
Parent terms: is a autosomal recessive nonsyndromic deafness
Evidence codes: IEA electronic annotation

Associated genes (1):
- clic5 (chloride intracellular channel 5): implicated via orthology, IEA based on CLIC5 (Hsa)
